# Pancreas Function - Beta Cell

Organism: Rattus norvegicus
Source: PathWhiz, Enrichment Map gene sets
Note: members projected from human orthologs

Genes (17):
Cacnb1, Cacna1a, Camkk1, Gnb1, Plcb1, Itpr3, Cacna2d2, Abcc8, Slc2a2, Glp1r, Gnaq, Rapgef4, Adcy10, Vamp2, Chrm3, Rab3a, Prkca

Identifier: PW122285
